# SK-N-BE(2) cell

Organism: Homo sapiens
Source: Enrichr library Tissue Protein Expression from ProteomicsDB
Set type: proteins with high abundance in a cell line or tissue by mass spectrometry
Resource: https://www.proteomicsdb.org/

Genes (301):
KAT2B, NIPA2, ZBTB33, GRID1, ADAMTS15, CCNB1IP1, RAB15, SSX8P, EFCAB7, LRCH2, NANOGNB, PDE7B, METRN, MIGA1, KRTAP3-2, ZNF511, CLCN2, BIRC2, C5orf58, RBMS3, CCNYL2, SNAP91, SVOP, IGSF21, DCAF4L2,
RTL8B, TPGS1, NEURL3, FRMD3, HIPK2, RASSF3, PRSS12, ADAMTS19, PTPRN, PRKX, GDAP1L1, ALKBH3, CIRBP-AS1, KCNMB3, RERGL, PGBD1, IRX3, ZNF616, PPP4R3C, DPY19L2P1, PCDHGA4, ADAMTS4, DEDD2, CAVIN4, ASIC1,
PTP4A3, KIRREL3, MLF1, ARX, FBXO5, LIN52, CINP, CLVS1, MEI4, POU4F2, BAALC, RGS8, DSPP, NPBWR2, SCN3A, SOSTDC1, CYP2F1, SYCE3, SLC17A8, CCNI, RGS16, ITGB3BP, LRRC42, ASPHD1, APLNR,
OCA2, ARMH1, FZD9, CDH10, KLHL14, ARMC3, CHIA, ZNF420, C1QTNF12, HS3ST4, FAM167A, ZNF334, TNKS2, LRRC66, INPP5E, DENND2A, XKR9, CCNJL, AIPL1, RBFOX1, RAB39A, KLF9, SH3TC1, PCGF3, OR5AC2,
GRAMD2A, ARMC7, WNT9B, RADIL, CXXC4, LMBRD2, SESN3, FAM182A, PTPRR, NT5C1A, MAGEA9, FAM194C, RNF41, SPMIP5, STRADA, MDGA1, CLDN9, TBX20, CASP5, CACNB3, LRRC55, GATA3, LRRC28, CHRNA3, PCDHB8,
RNF133, NTRK1, NUAK2, RASSF1, TP53I13, FXYD6, PRR18, CRH, SLC18A2, PRR25, PIM3, YY1AP1, GRM6, ACTR3B, ZFP57, WBP1, HEY1, KDM4C, BEST4, SNRNP48, ANKRD13C, SHD, SIX2, CABLES2, ZNF271P,
RBM43, FBXL15, PDCD1, USP53, PRRT4, PHOX2A, SYT9, ZNF14, RPP21, ZPBP2, PAK5, TMEM9B, DUSP4, CCNE1, C1QL1, HOATZ, SEC14L5, ST8SIA2, DOK4, TM2D1, SLC7A14, METTL6, HDX, PUS3, KRTAP13-2,
ASCL4, DNAJB8, ZNF181, DRC11, ENO4, ANAPC13, NDST3, CENPT, TMEM139, FAM222A, INSM2, ASIC4, HPCAL4, H1-8, TMEM132E, VN1R5, ZNF124, EVPLL, GATA2, VWA3B, SP5, H3-5, ZNF223, CA7, LRRC37A3,
POTEI, FBXO15, HAND2, DUSP11, SIX1, ACVR2B, CAMK2A, TARM1, DYDC1, RAB33A, SLC66A1LP, FDXACB1, ELAVL4, INSIG1, RASD2, TNFRSF11A, ZNF835, ISLR2, B3GALNT2, RAPSN, TBX2, ITPRIPL2, RASSF9, KRTAP13-4, SLC35G2,
BCL7A, EVC2, KCTD1, CD96, DTX4, ANKRD6, GRK5, EN2, STARD6, LMBR1, CSNK1G2, TMEM138, MS4A14, PGLYRP3, ZNF804A, ZNF699, SCN3B, P2RY6, TTC41P, ZNF365, ZNF121, FEV, WHR1, XKR7, TRIM50,
CACNA1F, GPR150, KPNA5, CCNE2, CELF4, TFPI2, CCDC38, PRR3, COP1, SHOC1, E4F1, ENC1, MANEAL, ADGRG2, PDCD7, WDR53, FAM131A, MSANTD2, TSPYL4, OR4D6, B9D2, ACTL6B, ERCC8, PIH1D2, KRTAP3-3,
PPP1R42, CDH18, TCL1A, GATA4, MAPKBP1, FBXO45, PIGM, TMEM120B, MFAP3, POLR3H, AP5M1, RTL1, PDE4B, CAPN12, KRTAP13-1, LRTM2, SLC10A4, ZNF491, DKK1, DYDC2, C2CD4A, CDH23, OSCP1, SCAMP5, AGGF1,
KCNH2
